Organism: Sus scrofa
Source: Gene Ontology annotations
Aspect: molecular function
Evidence codes: IBA biological aspect of ancestor; IEA electronic annotation

Genes annotated directly (4):
- PDYN (prodynorphin): enables, IBA
- PENK (proenkephalin): enables, IBA
- NPFFR2: enables, IEA
- PNOC (prepronociceptin): enables, IBA

Further genes annotated to more specific terms (1):
- GNAO1 (G protein subunit alpha o1)

GO term: opioid receptor binding
Binding to an opioid receptor.
Identifier: GO:0031628
Parent terms: is a G protein-coupled receptor binding
Child terms with annotated genes: mu-type opioid receptor binding (1)
